HHAT (Homo sapiens): relations recorded in curated interaction databases

HHAT interacts with SDCBP (IntAct/BioGRID) [PMID 32296183].